# neutropenia

Organism: Saccharomyces cerevisiae S288C
Source: Alliance of Genome Resources disease annotations
Evidence codes: IEA electronic annotation

A decrease in the number of NEUTROPHILS found in the blood.

Associated genes (13):
- EST2 (telomerase reverse transcriptase): implicated via orthology, IEA based on TERT (Hsa)
- RAD10 (DNA repair protein RAD10): implicated via orthology, IEA based on ERCC1 (Hsa)
- GTT2 (glutathione transferase GTT2): implicated via orthology, IEA based on GSTT1 (Hsa)
- POL3 (DNA-directed DNA polymerase delta POL3): implicated via orthology, IEA based on POLD1 (Hsa)
- RAD3 (TFIIH/NER complex ATP-dependent 5'-3' DNA helicase subunit RAD3): implicated via orthology, IEA based on ERCC2 (Hsa)
- RAD26 (DNA-dependent ATPase RAD26): implicated via orthology, IEA based on ERCC6 (Hsa)
- APL6 (AP-3 complex subunit beta): implicated via orthology, IEA based on AP3B1 (Hsa)
- SOD2 (superoxide dismutase SOD2): implicated via orthology, IEA based on SOD2 (Hsa)
- YCF1 (ATP-binding cassette glutathione S-conjugate transporter YCF1): implicated via orthology, IEA based on ABCC2 (Hsa)
- AIP1 (Aip1p): implicated via orthology, IEA based on WDR1 (Hsa)
- GLT1 (glutamate synthase (NADH)): implicated via orthology, IEA based on DPYD (Hsa)
- HAM1 (nucleoside triphosphate pyrophosphohydrolase HAM1): implicated via orthology, IEA based on ITPA (Hsa)
- STE6 (ATP-binding cassette a-factor transporter STE6): implicated via orthology, IEA based on ABCB1 (Hsa)

Further genes annotated to more specific terms (13):
DBF4, GAT1, GZF3, HSP104, HSP78, LAS17, RET3, SEC61, SRP54, SRP68, SSH1, USB1, VPS45

Identifier: DOID:1227
Synonyms: DECREASED TOTAL NEUTROPHIL COUNT; neutropenias
Parent terms: is a agranulocytosis
Child terms with annotated genes: severe congenital neutropenia (10); poikiloderma with neutropenia (1); 3-methylglutaconic aciduria type 7 (2); X-linked dyserythropoietic anemia (2)
